Organism: Gallus gallus
Source: miEAA, miRBase Seed family mature

microRNAs (1):
gga-miR-6542-3p

microRNA set: CGGGACA
